# H3K4me1_G1E_mm9_1 (part 3 of 3)

Organism: Mus musculus (genes given as human orthologs)
Source: Harmonizome dataset ENCODE Histone Modification Site Profiles
Set type: histone modification site profile
Association: gene-histone modification site profile associations by modification of histone near gene in cell line
Measurement: histone DNA-binding by ChIP-seq

Genes, continued:
FXN, ELP3, KIF17, ESCO1, FAAP100, CAMKV, ALPK3, C3orf70, NAGLU, VKORC1L1, SUPV3L1, PGAP4, PSAT1, NUP205, CDK15, LPIN3, ZFYVE1, ZHX3, EPHX3, HAX1, RRAD, RO60, ANAPC7, CALM1, ELK4,
CDK5RAP1, WNT2B, EED, ACP6, ESF1, SYT2, ING5, SNORA70, TCEAL9, INTS1, NPPB, UBA2, SMIM24, NGEF, AATF, BOLA2, KCNK13, TBC1D2B, UGP2, CCDC43, CAMKK2, ZNF277, RAB15, NUMBL, CCPG1,
GAB1, SOCS7, SLC2A3, JMJD7, CAPRIN1, FAM204A, TRIM68, PINLYP, NKX6-3, SMARCA2, MRPL44, DAZAP2, GLIS2, TFRC, RCN3, ICAM2, BCORL1, OXA1L, PDCD10, MAP3K3, TMEM143, LRTOMT, SRSF1, HNRNPH1, TBCE,
CDC5L, PLA2G5, RAPGEF3, POLR1B, PDIA6, RABEP1, PHF20, METTL14, RPS3, PTER, KCTD13, ARSA, MAPK13, ZCCHC17, HARS1, NT5C3A, FZD9, SCARF1, ABHD13, LIPT1, U2SURP, ANAPC4, ZMIZ2, EFNB2, OR2T4,
IRX5, SMN1, DKKL1, CSNK1D, RHPN2, PSD3, SECTM1, CYSTM1, CYB5R4, CAMK2N1, HEG1, ZAR1L, GFOD2, ZNF207, ADORA1, TEX261, PPBP, ZBTB49, DECR2, RALA, SLC25A17, LRRC49, SERPINF2, XK, KBTBD3,
SRSF6, MIR30A, NELFA, RAB11A, THG1L, PPM1E, H2BC4, CD70, WDR81, JSRP1, DDX19A, LIPE, DISP2, TMEM39B, UQCRB, ROMO1, TERF1, LOC100129361, NKIRAS2, CHST14, TRIM37, PIGN, CFAP73, POC1B, VWA3A,
SEZ6L2, SPEG, B3GALT2, HPS1, ATG14, ENTPD4, VPS13B, MCFD2, PRR14, RAB3IP, ARHGEF1, ATAD2, ISLR2, HTR5BP, CUL7, INPP5B, GPR162, AVPI1, RHOD, PRG2, H1-4, THEMIS2, ZFAT, DNAJB11, PANK1,
CIAO3, PHF7, TRIM26, KLRG2, EDEM3, MLLT6, RADIL, BAP1, PANK2, TCAM1P, PACC1, UMPS, GPR176, MAFA, WDR47, TEX2, OPN3, NKX2-3, LBP, GOT1L1, TRIM35, SHQ1, TMEM106B, NUP188, SFN,
TUBG1, C22orf23, STARD6, NOP14, WTAP, LARP1, CRYZ, IL5RA, ANP32E, ZDHHC6, SMIM11, PPME1, TMTC2, DTWD2, LGMN, CCNJ, ARSK, MPZL3, EPS8L2, SPRYD3, OR5K2, NECTIN4, ZC2HC1C, WLS, NEIL1,
TEX14, EEF1AKMT1, AIMP1, TMEM185B, FRZB, CTNNBIP1, SNCA, ACLY, SELENOM, SH2D4B, IQCF5, EPOR, MTERF1, MIR149, ZBTB4, ZNF180, TMEM71, MAGIX, CLIC3, FUOM, RAB26, PACSIN2, PIERCE1, ATP6V0B, KCTD6,
CHRNG, CHRD, EFCAB7, FRRS1, MMP15, COX15, NPHS2, C1GALT1C1, TMEM126B, PIK3IP1, ZNF383, RASAL2, ECPAS, SLC35E4, PCYOX1, FAM219A, STX18, MIR451A, EI24, NUP35, GAB2, PPP1R14A, GSR, FAHD2A, MAMDC4,
REL, TMEM37, C8orf48, KLHL36, ERMP1, NPR2, CIPC, MDH1B, SLC25A53, ZNF800, NSUN6, AKT1S1, ISYNA1, HERC3, DUS3L, CIMIP6, PJA2, WWOX, PLAT, FBXL5, ARPP19, HINT1, ACTR10, SLC5A3, SELENOS,
UBA6, KMT2E, TIGD3, WDR75, DUSP13B, C2CD3, TMEM214, KIAA1143, RAB2B, DLL4, TEX22, ZNF707, SIGLEC1, PLPP5, IGSF6, ARAF, CCNDBP1, COPB1, OTUB1, SAP130, PRICKLE3, NRBF2, CEP135, ABHD4, TLNRD1,
ZMYND15, SH3D19, EMC4, LAYN, MFF, TMEM41B, HERPUD2, TMEM163, SNRPC, NLRC4, HEXA, MYNN, ZNF665, PCCB, RUFY3, SYDE2, BCL9, TOMM5, PGLS, GFPT1, KLHL42, ZXDA, CC2D1A, VRTN, RGS1,
CLN5, ZBTB12, SNHG6, CCNT2, MIR718, FGFR1OP2, PIAS1, MIR3065, PEX2, NCOA7, RNF11, MTREX, EEF1A1, TIFA, PSMB6, PIGM, MTRF1L, NRCAM, CHRM4, APH1B, RASL11B, ZMYM2, AKR1B1, EEPD1, VPS54,
UBE2B, SPAG8, HMX2, C5AR1, ARL1, FBXL18, KLHL10, FOXJ2, CBLB, NLRP6, SNORD91A, HNRNPD, DAGLB, GPBP1L1, NSUN5, TMEM235, FTSJ1, INTS6L, SLC11A1, MRGPRE, ZC3H13, USP34, ZFP14, RNF111, CNPY4,
KANK3, RBIS, WDR73, USP53, XRCC6, PRSS57, ATG101, GOPC, PSPH, COX5A, PTGES3L, SERAC1, HOXD4, ASCL3, SNRPA, PILRA, FGD6, TBL1XR1, SWSAP1, PITPNM1, RRM2B, ZNF213, POC1A, TTC8, ZFHX4,
GDPD4, SGCA, ZSCAN25, SEMA3F, HSPA14, CASP8, RSPO2, TRIB1, IFT25, TMEM106C, PLCD4, SLC25A5, RPF1, PPIL4, WIF1, MOK, EEF1AKMT2, HSF4, P4HA1, ACOT11, SNRPD1, ZNF629, ECT2L, ADCY9, SELENOF,
CBX6, KLHL23, KRTAP10-7, GANC, SCPEP1, AARS2, PSMD4, CHLSN, RNF41, CHMP4B, TXLNG, MEF2A, FOXP2, TMEM121B, NUDT16L1, ESRP1, RND1, SNN, USP2, EXD1, SLC37A2, PLOD1, ESAM, COX14, LY75,
EPS15, NENF, XRCC5, PRPF39, SNX33, ADIPOR2, SANBR, RBM39, GRTP1, CLEC4A, GIT2, IMMT, SETD6, HELB, KAT6A, SREK1IP1, CFAP91, UBE2J2, MIR3960, CTSC, RPA2, TTC16, GHDC, MT3, VPS26A,
RAB11FIP5, IDNK, FANK1, CLIP3, SPI1, ZNHIT6, ISG15, AGGF1, E2F7, MTIF2, SS18, RPL24, HADHA, QKI, AK1, CD3G, DCAF1, POU5F2, MEN1, GIPR, C17orf107, SLC35H1, PIGB, STT3A, POP4,
OSR2, COPS4, XYLB, AIFM3, ATF6, GPAM, LRRC28, MDP1, NSF, KLF10, MICU1, APOC2, RWDD2A, MPZL2, MGMT, BTBD7, IRAK1BP1, UBTD2, PEPD, ITGB8, MIR190B, PHTF1, CENPV, RAB30, SUV39H1,
ILF3, SPTLC1, EIF3M, H3C4, ADAP1, CSE1L, KPNA1, TNRC18, PEX1, STX6, MNMIP1, KCNQ5, PYCR1, NPEPPS, NDUFAF4, LRRN4CL, MTR, ANGPTL2, AGPAT3, PGK1, MYO18A, ART5, SCGB3A1, MAPK8IP3, UNC119,
CD99L2, PHF6, RAB11B, NDUFA5, CDCA7L, TOR4A, GAMT, S100A6, PRPS1, SHISA8, FAM91A1, TCF7, MARCHF8, SIAH1, ITGA10, CMTM6, ZNF428, CDKN2D, RAB44, THSD7A, SGSM2, GAPVD1, SPIRE2, TXNDC17, ABHD17A,
SERINC5, PCTP, C2orf80, SHISA4, SLC18A2, SNORD61, COMMD4, FITM2, RAD9A, MPZ, RHOBTB3, DGKE, CRB1, PHKA2, PRTN3, TSLIG3A, RPS6, WRNIP1, HABP4, DUSP16, FKBP3, ZZZ3, ERI1, PDCD7, EAPP,
ASCC1, SQOR, KCTD9, MAGEB3, DUSP29, MYCBP, CPD, RPS20, CDCA7, ZCCHC9, PLEKHD1, QARS, SAP30, MELTF, INKA2, VAV2, TPM2, TULP4, AGBL2, KPNA3, COL4A3, MRPL33, SEPTIN5, COQ10B, KIF16B,
ANO10, IFIT2, INPP1, NUP153, ERBB2, RSPH4A, SIL1, TAF1B, FUBP3, VPS33A, MRPS28, CHCHD5, SORT1, LTK, CHRM5, BCAP29, CDK4, IPO9, PABPC1, PTEN, ISOC2, MAPT, RNF125, YTHDC1, SACK1C,
HEATR1, BAG5, SNX30, DNAJC24, CLEC18A, ANKRD17, ARL2BP, GNL1, C19orf81, FBH1, CTBS, GMFB, HPRT1, USP16, FERMT3, TOMM70, B4GALT5, NET1, RPAP3, ACTMAP, METTL4, SNX22, ZC3H7B, ABL2, RRBP1,
GMDS, CUL3, SPATA18, ZDHHC3, TMEM223, AGO3, NR2E1, TRMT10A, MAIP1, WASHC3, NATD1, SNORD34, NOPCHAP1, GFAP, PAPSS1, ATP5MG, ZFAND6, PYGO2, MIR99B, NUPR2, HPCA, NDC80, VWA1, ADRA1A, ACTL10,
SLC25A12, CH25H, TERB2, HIKESHI, CXCL2, ZNF219, MAPRE1, DDB2, MOBP, HELLS, NR1H2, MRRF, LZIC, AGRP, ACTN3, FAM199X, CENPO, ALDH3B1, WASF1, GPS1, NBEAL1, SLC25A4, RHBDD1, GALNT7, RASGEF1C,
TMEM141, ACRBP, GTF2F2, KCNV1, TSG101, BNIP3L, RPS24, RBPJL, PRKD2, GPR21, FBLN5, GTF3C1, DTNBP1, HSD17B10, ATG7, PKP3, PIK3CG, VIRMA, OSGIN2, EIF4E2, CAGE1, ACSBG2, CHRNA5, ASF1A, HDDC2,
TRIM33, IFIH1, RIOK2, DPY19L1, DONSON, ABRAXAS2, CIT, THAP7, PCBP2, BCL2, WWC2, EPHB6, MAST1, CREB3L1, H2AC8, MAP2K3, STC2, ATXN7L3B, CATSPERH, FGR, H2AC21, ATG16L2, WDR54, LOC81691, FXR1,
TRIM5, SHPRH, CEMIP2, CARM1, INPP4A, TMEM270, SNX4, IL1R1, EXTL2, SLC25A20, SARNP, CHAMP1, PAK6, TPP2, NDFIP1, RAD51AP1, KANSL1L, PGF, NOD1, EXOSC2, CADM4, SIPA1L3, CNOT1, SNORD7, RAD54B,
DRAM1, HAS2, SURF4, DNASE2, SMPD4, FHL2, VAPB, PRRT1, RENBP, SNORD53, AIFM2, TMEM229B, GAL3ST2, C1D, TRAF3IP3, RABGAP1, UNG, LYSMD1, ARMCX5, PARG, SLC27A4, LEMD3, TNS1, ZNF3, USP32,
RGP1, CLK3, ZNF773, RNPEPL1, FYTTD1, WDR11, R3HCC1, NUDT16, DHDH, ARHGEF9, VIPAS39, RAB2A, EXTL1, GFI1, MAOA, VBP1, MYG1, MICAL3, OXCT1, RAP1B, SLC5A5, BHLHA15, LYZ, ZBTB9, PDZK1,
NAE1, SERGEF, MIPOL1, DZIP1, SERHL, B3GNT7, MYD88, CELA1, STAMBP, TUBB2B, ROGDI, SOX6, MCIDAS, DLEU7, XPA, RORC, RNF8, RAP1GAP2, PDXP, KCNMB4, TMEM167A, ARX, MEGF8, TBC1D25, RABL6,
PRKAR1A, CFAP210, THUMPD1, LMO4, POFUT3, KLHDC4, CLOCK, PDS5A, ULK2, TRRAP, CCNE2, NME4, ZNF275, MAN1C1, ZNF821, CROT, FBXL4, MATK, HRAS, PRKACA, TNKS2, CMBL, C20orf96, NEK9, CHAC2,
TMF1, H2BC15, RPL15, SLC4A2, CAMKMT, VKORC1, FRMPD1, COQ3, MED7, CXorf38, CFAP97D1, NDUFAB1, ALG10B, B3GNT4, GPR15, KLHL15, SCLY, C8orf58, FRA10AC1, RAB40C, NEK7, DDR1, ADAT1, UTP6, GFY,
CRTAP, CCAR1, IWS1, ARGLU1, CNNM2, MTPAP, RXFP3, EFCAB8, PRAG1, ATP8A1, ZKSCAN8, CLDND2, PNPLA2, MRPL22, TMBIM4, LRRC4B, C7orf25, LAP3, PRMT6, TTF2, PDSS1, F2RL2, RPS6KA1, BMI1, RPL35A,
IDH3B, FBP2, ATF4, USP49, F3, OGG1, AK7, FOXO3, TULP3, PMPCB, RAB34, COPG2, BRAF, RIOK1, ANKRD12, MRFAP1, ZFYVE28, RPS10, TOMM34, NWD1, RIC1, CNKSR1, CARF, TAFA3, SLC35A5,
MIR194-2, POLR1H, C6orf47, C1QL4, TSLIG3C, GNB1L, UQCR10, ANP32A, DMAC1, NINJ2, FGL2, DACT3, VPS53, POLQ, PGRMC1, PRRC2A, SGK1, TTLL12, UFSP1, ADAMTS5, EIF3C, ACBD6, SHLD2, SPATA32, KANSL1,
ELL3, URB1, C1orf53, PTRH1, GHRL, TRIM47, COX18, CCR1, NANOS2, BRD7, COG6, PLSCR2, MTMR10, MARVELD2, TGFBR1, SLC26A4, SPATS1, ARB2A, SLC4A9, BCL6B, CEP170B, STK32C, EEF1D, ZMAT3, TAGLN,
PDHB, C2CD2, MTMR1, LNPK, COX4I2, RAB19, YWHAQ, PPP1R12A, C17orf75, MIR106B, NDUFV2, UBAP1, SFMBT2, SLC44A1, MIR301A, RORB, TMEM74, C7, ZRSR2, CLIP2, C1orf50, NCF1, C18orf54, DTWD1, PGAP3,
NOTCH4, RNH1, HAAO, ALOX15B, POLN, BBC3, BAAT, ACP2, TMEM145, SPATA7, RMC1, SDR39U1, HCN3, CCP110, RAB4B, RPL23, NCK1, PELO, TRIM66, MLH1, ERCC5, IL17RA, STIMATE, CEP19, MMAB,
PSRC1, F10, IGBP1, RNF135, KCNH6, LRRC45, LYRM7, RNF25, NAB1, ITPRIP, SNX3, SYNJ1, MVK, FAM161B, CREG2, THADA, ST3GAL3, TSPAN17, S100A1, STRAP, ABCG2, MRPL54, MIR34B, SF1, HLA-DMB,
GADD45A, TBL3, APPL1, FREM3, TADA2A, MTHFSD, MYO7A, CCNE1, MIR761, SOD2, TIMM21, CHRNB1, EZH2, RAB1A, STK38L, SRSF3, MCAT, MRM3, ABRAXAS1, MAP7D1, TMEM139, CNTN2, EHD4, GINM1, XPNPEP2,
ZDHHC4, ZNF281, INTS10, WIPF2, CEP164, IL10RA, UPK3B, PDCD2L, VMA21, TPMT, PUM3, CCDC17, BFAR, CIAO2B, TRIM6, ASF1B, TRA2B, NDEL1, EIF4A3, SKA1, NREP, UBE3A, MED19, LMBR1L, KIF22,
TMEM260, POLL, AP2S1, GBP3, SLC67A1, PTPMT1, PPP1R3F, NAPEPLD, CD164L2, MEPCE, MANBAL, CLIP1, ABHD10, RHBDL1, DNAH6, ITPKA, BLCAP, NELFCD, BST2, CCDC146, PACS2, PLEK2, RETREG3, NTRK1, SPRY4,
SLC26A6, SSBP1, RFX2, SNRNP200, HACD4, ZNF148, ATP6V0A1, SYT3, P2RX3, FBXO7, RFNG, SCIMP, PCBP1, ZNF483, RNF169, AFG2B, PCYOX1L, HOXB13, INTS4, CENPL, PIGU, IL15, PXMP2, PRSS38, TSEN34,
CLEC4E, HMBOX1, MCEE, BICRAL, COL5A1, FGFR3, FADD, EXOSC1, AFG3L1P, NPNT, THRB, CD63, DNMT1, MIB1, UBE2D2, PDE7A, SHISA7, TYW3, DGLUCY, RSPH9, LRRC15, ZNF260, RPS3A, TICAM1, BCDIN3D,
MTSS2, DCUN1D3, ACOX3, RPS21, SF3A3, RHOT1, RLIM, MMAA, IKZF2, DHCR7, PGAM5, RNF40, NR2C2AP, U2AF1, RPN2, STT3B, SMG6, SMIM3, CLDN12, ALOX12B, AQP8, BLTP2, RBKS, AKAP11, MRPL10,
ETV6, DEPDC1, GLYCTK, CWC27, ATAT1, MED18, FAM185A, XYLT2, STAM, ZNF830, DNAJB8, DRAM2, RAB12, MAP3K12, RDH14, DNAJA1, FAM3C, CD109, MMP9, ARID3C, CHIC2, RHOF, RPLP0, C1QBP, H2BC17,
ADGRV1, PDK2, RHEBL1, TTPAL, PARP14, RASAL1, CCT3, CNOT10, LZTS1, MORC2, MADCAM1, GPN3, IL27, RAB10, SELENOH, PROX2, CYFIP1, FAABTP, PLK5, TRIM58, DCPS, SLC35B3, G2E3, TIMM50, MZF1,
FBRS, TAPBPL, LRIG2, NAF1, SPATA31F1, ZPBP, TSC22D3, ZNF706, COLQ, ATXN2, MKKS, LAGE3, ZBTB8B, B3GNT3, DUSP4, EFCAB11, RNF144B, PDE4C, VPS13A, MAGOH, OSBPL9, CHRND, CDK5R1, RIF1, CTSZ,
PYURF, LMBRD2, NEK3, KPNA2, INAFM1, RPPH1, ATP6V1D, FLYWCH1, RETNLB, KIAA0319, RPS6KL1, GFRA4, DNAJB9, RNF216, CDKN2C, ARPC5L, FUT9, CHID1, PPP3CB, PCDH8, MS4A2, PIAS4, IL18BP, PIN4, H4C11,
SEC23IP, MOCOS, TAF9B, BTD, FABP7, SH2D1B, DBI, CROCC, TMEM151A, CHMP2B, MSH3, PCDHGC5, CCDC142, H2AZ2, ACADL, MLLT3, CNBP, ZFAND1, CTF1, CCDC22, SHFL, ZFP3, COIL, SNORD43, SYCP3,
PPP1R2, CD74, GTSF1, ERCC4, SAMD9L, SAXO6, TYROBP, SPTSSA, ADAM1B, HBEGF, RAD23A, DAPK2, STX4, RPL29, TFB1M, GABRA3, GPAT4, RPL10, TBCB, MTMR11, CHML, SLC6A20, ACY3, MAPRE3, TNRC6B,
RHBDD2, RMND5A, PNISR, TIMM44, MST1R, MRPS9, PSMD8, TMEM185A, RNF103, XAB2, DIS3L2, PSMC4, MS4A6A, OBSL1, BPTF, MRPS12, IQCF3, PPP2R2A, MCPH1, MSMO1, CCDC177, FBXO25, ERO1B, WDR53, JUP,
RTN1, EVPL, TRAK1, COMMD8, TRIM10, CBR4, MORN2, H3C6, FBXO41, YEATS4, GTPBP10, PTBP2, TMEM255B, NR5A1, PALD1, SCO2, ZNF7, MIR449B, SACK1G, FOXK2, RIC8A, STOX1, MTRES1, MIR132, COTL1,
PPM1M, FAM174A, LAS1L, PIKFYVE, ARHGEF39, CABIN1, EIF5A2, AP5Z1, VPS45, SRRM2, DPH6, TIMM29, MIR34A, ZIC5, TSACC, SLC8A2, RAP1GDS1, LRGUK, GABBR1, MSTN, WDR12, DECR1, POLR2J, ANKRD2, RPL5,
TAOK1, NOC3L, MRPS34, GSDMD, KIF9, ART1, SPINT2, CTDSPL2, COMMD9, RRN3, SCRT1, FGD2, BLTP1, SIAH2, LMAN1, SLC51B, RPAP1, SSR3, TADA2B, DNAH7, ATP8B2, MED10, WDR59, PLXDC1, PTH,
GTF2H5, ANKLE1, PDXDC1, CLDN15, CHD6, NME7, CALCOCO1, RPL9, UQCRQ, NDUFS1, PCLAF, SLIT2, ZDHHC14, TXN, CTXN2, RPS11, CD2AP, APOA2, ZNF398, PPFIA4, DUSP1, HRC, CHEK2, FHDC1, DDRGK1,
SEMA3G, CUEDC2, BIN2, DCAF5, TMEM59L, CASS4, DDX6, PDCL, RPL3, NUP155, CCDC89, PPT2, EBF1, GRAP2, CPNE1, RERE, PRSS41, MACIR, DEAF1, MEIS3, KIF18B, MVD, CA3, ALOXE3, SUN2,
H2BC27P, CAPN7, GPATCH3, PDIA4, TEP1, PLD4, AURKAIP1, TMEM242, CAMSAP3, FANCM, MAPKAPK5, RAD21, CARD19, PDP1, GPR108, PSMD14, AP3B1, G3BP1, ZSWIM7, GSTK1, ADH5, PTPRN2, CBR1, SH3BP5L, TDG,
RABAC1, CEP41, TXNRD1, DDX50, ZKSCAN1, BCL2L2, NLRP10, DCBLD2, TRMT10B, FAM171B, NCOR1, GAR1, HLTF, NMI, ZAP70, P4HB, DBN1, P2RX1, ASPHD1, CDC40, SRD5A1, DCP2, ADAT2, TOP1MT, TCEAL8,
SPRING1, PDE4A, BUB1, IL6ST, NOP56, MKLN1, TBC1D20, ANAPC16, ELP4, METAP1, DALRD3, CDC42, PAM16, SCAF8, PIAS3, PSMD9, SUB1, EOGT, TASOR, HYCC2, FNTA, TMEM167B, KCNQ4, ABCB7, NARS2,
POLR2I, IL1A, STAU2, SYF2, SLC30A6, CREB3, SYP, SH3GLB2, SLC66A1, TPRA1, CTC1, MRPL19, PNCK, OR51B6, RNPS1, ACOT4, IFI30, GAL3ST1, CRISP2, TIGD2, ZNF638, CLCN7, FABP9, ABHD6, MOB2,
RPL30, CPQ, CCND1, LOC100129924, LAX1, ELANE, DMTN, AKAP9, FYN, LRRC10, UBE2G1, FABP4, MILR1, SCLT1, TMEM184C, PHAX, ARV1, KIDINS220, PACRG, SNTA1, JTB, TMEM263, TBC1D1, AAGAB, NOL11,
SOAT1, PRP4K, ESRP2, CRLF2, TBC1D17, FBXW5, SERF1A, LHX4, CLCA1, C11orf97, ADAM21, EIF2AK4, MIR503, TMEM14A, CHEK1, KXD1, TVP23B, MIR298, USP1, NT5C3B, CDC37, GAREM2, ATF1, RGL2, SNORD83B,
LACTB, SUCO, SOS1, SNORA68, PANK4, ACACA, SC5D, ACOT8, GRIFIN, ZNF384, SPAG9, RNASET2, KCP, FANCA, NT5DC1, SAMHD1, MIR34C, CTNNA1, WNT3A, STX8, SSR1, PRDM2, ZNF740, ZNF667, PTPN21,
UNC13B, ARHGEF11, EFS, INSL3, SIPA1, TRIM45, LRRIQ3, ULK1, HBG2, RMRP, SNORD103C, HEY2, MAPK9, NDUFA1, GRID2IP, HSBP1, BBS7, S1PR1, LAMTOR5, GART, ZBTB6, HBE1, STAU1, MED12, ITGB5,
UQCC4, CD68, CAPN10, KANSL2, LENEP, DOK4, STK35, COA4, DIABLO, H2BC7, USE1, FARS2, VGLL4, GDF11, ADGRG3, CAMLG, RDH16, TMEM266, PCGF6, CMTM1, TMEM52, FKTN, TRMT6, MMACHC, RETN,
PPWD1, ZNF445, ZNF606, NDRG3, RBM12, PPEF2, DBT, PUM2, ATP2A3, E2F5, SMIM7, ALG6, ADGRL1, CNPY3, BIVM, CEP131, LYRM4, REV3L, EIF3E, ERG28, NAPG, ZBED5, WDSUB1, ZCWPW1, ABCC10,
ATG3, IL2RG, TLDC2, LIMD2, CCS, SCARB2, VPS51, RNF13, ZNF688, TCEA2, PM20D1, TRIM36, TMEM220, STK17B, NT5C, ELOVL1, MEA1, GDPD1, ZSCAN20, HILPDA, NPAT, RNF4, KIFC1, C5AR2, DNAH11,
NR6A1, TBC1D5, ISL2, KIF24, DSTYK, NDUFA12, ABCC4, CLRN3, FAIM, ZNF442, INCENP, HADH, MYL4, WFIKKN2, EIF3F, ORC3, EEF1B2, TPBGL, SNAI1, MEI4, CYB5D2, GABRR3, ZWINT, GINS4, TOLLIP,
EFTUD2, TTC14, AKTIP, FBXO5, TMEM35A, GPR155, PPP1R3C, GPR68, SNORD12, SLC38A7, PTDSS2, DPAGT1, CDKN2AIP, MOSMO, DUSP15, MID1IP1, LOC102723903, CNOT8, MPV17, DPYSL5, PLTP, TEFM, PATL2, STRA13, NR1I3,
TESPA1, SNRPB, ITGAL, ACAT1, ADA, MTARC2, DERA, TCF15, SAMD8, RFFL, TRMT44, TPPP3, CCNC, CFAP97, PSORS1C2, ZNF341, SLC22A4, OLA1, PPM1F, RSPH6A, PRKCE, ARHGEF15, TIMMDC1, TFR2, ZKSCAN4,
SLC33A2, DDX52, TRAP1, SSH3, NPC1, SAXO2, PSMB7, CUTC, USP14, ZNF239, TCEA3, RBM28, COG4, ERP44, EIF4EBP1, NSMCE4A, MCEMP1, CNOT4, GAN, RAD18, F2, WDR41, CCNF, CCDC28A, BCL3,
TRIP13, TP53BP1, RTF2, DCLRE1C, FOXH1, SLC25A46, CNOT6, STARD4, ANKRD13A, DHX40, PIGS, RING1, YIPF6, SHOX2, GP5, TM2D2, RSU1, DNASE1L1, SFSWAP, MSMB, SLC25A26, LETM2, CDC16, FBXO47, STING1,
AGA, TGM5, RUNDC3A, CDC37L1, ARHGEF6, LONRF2, DLGAP5, HACD1, ZNF175, NGFR, PASK, GRIN2D, UBE2V2, ETV2, ZNF622, RYR1, POFUT4, SIDT2, PITPNB, ENTPD6, PRPF8, SCCPDH, MRPS33, POLR1A, REEP4,
LIN7C, BMPR2, PODNL1, PTCD1, OGFRL1, PPIE, CCN2, KAT14, ZDHHC23, PDIA3, IGFBP5, DOK2, CATSPER1, C4orf33, FADS6, DNALI1, FIG4, PXMP4, MOB1A, STAP1, POLDIP2, ELOVL6, USP28, WRAP73, PPP1CB,
SIX5, MAGED1, OR10J1, TIPE1, STX12, TCAP, RAET1E, TEX35, BBLN, PGGT1B, BTBD1, RALGAPB, SPIC, NRIP1, AMT, RELB, TSNAX, HAUS2, CAMSAP2, PNPLA6, PCDH1, UCHL3, ASIC3, MIR130A, THOC1,
SNX11, TMEM35B, SEPSECS, CEL, HERPUD1, ECT2, GRAP, TAX1BP1, RIT1, PLEKHM2, KCTD3, C1QC, GNPTG, CFP, ZMPSTE24, THEM4, AAAS, TNFRSF13C, MYH11, ADD2, RXFP4, ASRGL1, QPRT, DNM1L, PRKRIP1,
NASP, EPHX1, MBLAC1, INTS8, KDM4A, KHDC4, MGLL, POU5F1, MRPS26, CFAP410, THAP1, HMGN2, CDADC1, KLHL8, DHX30, GPKOW, ATRAID, ABTB2, WBP1L, CRLS1, CNEP1R1, C8orf33, FADS1, EMC7, ESR2,
GTF2E2, MIR9-1, NDUFS5, LPCAT4, PTGER3, BMP8A, TBC1D32, TMC6, JMJD1C, TMEM120A, FCN1, UBL4A, SDCBP, ANAPC1, POLR3A, EIF2AK3, OR5C1, SPRED3, PCF11, FGD3, NCKAP5L, TSR3, GFM1, SNRNP48, ZNF565,
RXYLT1, UTS2R, NDC1, TSPAN33, CAMK1D, POLR1G, CXCL10, CIDEC, DENND11, CHN1, NPDC1, ALG14, CARD9, SMPD2, RSL1D1, SYNGR4, GNG13, RRP15, TRMT2B, HDIP1, ING4, CREG1, TAF5, HECTD2, SFXN4,
ADAM1A, COPRS, TTI2, SLC35G1, GKAP1, MIR2861, ARHGAP15, RPS12, SEMA4C, APAF1, TMEM237, VAMP2, TMEM11, PRKRA, TREM1, AMER1, PI16, CLCA2, KLHL30, CIDEA, TMEM8B, STX5, WRN, PUS7, TRAPPC2,
BCAM, DEGS1, SEC22B, ADSL, SORBS1, SMARCAL1, MYO1A, TLE3, C3AR1, PLVAP, FNTB, ERICH4, LRRC66, SLC16A5, IPO8, MRPL9, KLHL27, SLC10A3, ATN1, TIMM17B, MRPL39, PHF2, RAE1, CWC15, CDC42EP1,
STXBP5, RELA, RDM1, OSBPL2, DDX23, DDX41, BLVRB, ARHGAP11A, SARAF, AKAP19, GRB7, C2orf69, TECPR1, TSGA10, CALCA, ENTPD3, RAP2B, CTNNBL1, CMTR2, SNHG11, RECK, NUDT15, SCAMP5, ANKRD40, ANKRD13C,
C1GALT1, DENR, HES1, CIAO1, MATCAP2, ALKBH3, KIF15, UBQLN1, PRR18, PRPF38B, AP1S1, MADD, CRK, KBTBD8, TFIP11, TP53TG5, MGRN1, KDELR1, MIR212, URB2, TPR, PLEKHH1, TACO1, NPPC, ANKRD24,
BPHL, ASL, PRCP, KLHDC8A, HOGA1, MYL7, CCT6A, ERAS, HCRT, HSD17B12, TSSK2, DYNC1I2, GTPBP8, E4F1, RNPEP, PROS1, CCR3, MFAP5, PARS2, HLF, HSPA4, USF3, PDE6G, LIG4, RSBN1,
NEDD8, SPDL1, ONECUT3, GRIPAP1, SLC39A11, PEX26, YWHAZ, QSOX2, C5orf34, MTFR1, VWA8, COL9A2, NOL7, PFKFB4, RBAK, RAP2A, SEPTIN11, SCAI, GLS2, HINT2, CCDC102A, LAPTM4A, CEP250, PRSS56, ATOSA,
ZNF644, ADCK5, ACVR2A, STIL, ANGPT1, MRPL2, CRYBG2, LARP7, AHCYL1, NAGK, ZBTB34, TSSK1B, KDM2B, H2AC15, CA9, EIF2AK2, C17orf100, DOP1A, PON1, NES, C7orf57, WDR27, CENPF, OSBPL11, ISG20L2,
RBM15, MELK, VPS35, PARP11, OTUD3, SKIC3, MOCS2, CEP152, METTL18, TMEM87B, TUBB2A, TMEM190, CAND1, PKD1L2, AP3D1, AMACR, ACAD10, TBL1X, MAP3K10, MIR1249, PCGF1, NICN1, SUSD2, CCSAP, CNPY2,
VPS11, TNK1, NHLRC4, IRAK3, SHARPIN, SNORD71, UNC45A, CPNE7, SNX16, DLD, TRPV3, CPTP, BCL2A1, ABHD11, CCND2, ADCK2, CASP6, STOM, ID3, SKA3, PPP1R3G, SRP68, PRR14L, KDM3B, FAM43A,
MARK2, LRCOL1, SSPN, ELF5, DRC5, MOS, GPX3, MDN1, SNX29, PTDSS1, KLHDC2, ATPSCKMT, GOLT1B, MRS2, PPIG, HSD17B11, KCNH4, SEC61A2, DAG1, NKAPD1, MIAT, SLC29A3, EPG5, SNX19, PLPP2,
STRIP2, PDGFRA, SFR1, TMEM161B, ZNF280B, ENG, RBP2, TFCP2, SHISA5, SMPD1, ENKUR, PDZD11, SORD, MRPL42, MXD3, ZNF780A, SNRPA1, ZNF559-ZNF177, AIRIM, TAP1, LRRC57, LRRC23, RPL17, RPL22, JOSD2,
TRIM24, CDC25C, ASB1, TMEFF2, UHMK1, UFC1, PRSS42P, MTCL3, PPY, POLR2M, RBMS2, DUS2, SUGP2, ANKRD53, OSGEPL1, UBXN7, STYXL2, REC114, ITSN2, WDPCP, UGT1A5, PTGR1, MARVELD1, ALDH4A1, ECHDC1,
FAM114A2, HYCC1, GHITM, POLR3G, TPP1, USP37, STEAP1, SNRPF, PRSS33, ZNF726, EIF2A, H2BC6, PHIP, NR3C2
